# Joubert syndrome 35

Organism: Homo sapiens
Source: Rat Genome Database disease ontology annotations
Evidence codes: IAGP association of genotype and phenotype

A Joubert syndrome that is characterized by brain malformations that result in developmental delay, oculomotor apraxia, and hypotonia and that has material basis in homozygous mutation in the ARL3 gene on chromosome 10q24.32.

Genes annotated directly (1):
- ARL3 (ARF like GTPase 3): IAGP from OMIM; IAGP from ClinVar PMID:25741868; IAGP from ClinVar PMID:28492532

Identifier: DOID:0061337
Synonyms: JBTS35
Parent terms: is a autosomal recessive disease; is a Joubert syndrome
